# clathrin coat of trans-Golgi network vesicle

Organism: Arabidopsis thaliana
Source: Gene Ontology annotations
Aspect: cellular component
Evidence codes: IEA electronic annotation

A clathrin coat found on a vesicle of the trans-Golgi network.

Genes annotated directly: part of, IEA (5):
- AT3G08530 (Clathrin, heavy chain)
- AT3G11130 (Clathrin, heavy chain)
- AT2G20760 (Clathrin light chain protein)
- AT3G51890 (Clathrin light chain protein)
- CLC2 (Clathrin light chain protein)

Further genes annotated to more specific terms (8):
HAP13, AT4G35410, AT4G11380, AT4G23460, AT1G10730, AT1G60070, AP19, GAMMA-ADAPTIN 1

Identifier: GO:0030130
Synonyms: clathrin coat of TGN vesicle
Parent terms: is a clathrin vesicle coat; part of Golgi apparatus; part of trans-Golgi network transport vesicle membrane
Child terms with annotated genes: AP-1 adaptor complex (8)
